Organism: Homo sapiens
Source: Enrichr library DisGeNET
Set type: genes associated with a disease
Resource: https://www.disgenet.org

Genes (40):
- ANTXR2 (ANTXR cell adhesion molecule 2)
- BRAF (B-Raf proto-oncogene, serine/threonine kinase)
- CAV1 (caveolin 1)
- CCN2 (cellular communication network factor 2)
- CCR6 (C-C motif chemokine receptor 6)
- CHEK2 (checkpoint kinase 2)
- CTSK (cathepsin K)
- FGFR1 (fibroblast growth factor receptor 1)
- GBA1 (glucosylceramidase beta 1)
- GJB2 (gap junction protein beta 2)
- GJB6 (gap junction protein beta 6)
- HLA-DRB1 (major histocompatibility complex, class II, DR beta 1)
- HNRNPA1 (heterogeneous nuclear ribonucleoprotein A1)
- HNRNPA2B1 (heterogeneous nuclear ribonucleoprotein A2/B1)
- HPGD (15-hydroxyprostaglandin dehydrogenase)
- IBSP (integrin binding sialoprotein)
- IDH1 (isocitrate dehydrogenase (NADP(+)) 1)
- IDH2 (isocitrate dehydrogenase (NADP(+)) 2)
- IKBKG (inhibitor of nuclear factor kappa B kinase regulatory subunit gamma)
- IRF5 (interferon regulatory factor 5)
- KRAS (KRas proto-oncogene, GTPase)
- LMNA (lamin A/C)
- NOTCH2 (notch receptor 2)
- PTH1R (parathyroid hormone 1 receptor)
- PTHLH (parathyroid hormone like hormone)
- RB1 (RB transcriptional corepressor 1)
- SCARB2 (scavenger receptor class B member 2)
- SH3PXD2B (SH3 and PX domains 2B)
- SLCO2A1 (solute carrier organic anion transporter family member 2A1)
- SPP1 (secreted phosphoprotein 1)
- SQSTM1 (sequestosome 1)
- TNF (tumor necrosis factor)
- TNFRSF11A (TNF receptor superfamily member 11a)
- TNFRSF11B (TNF receptor superfamily member 11b)
- TNFSF11 (TNF superfamily member 11)
- TP53 (tumor protein p53)
- UROS (uroporphyrinogen III synthase)
- VCP (valosin containing protein)
- VDR (vitamin D receptor)
- ZBTB20 (zinc finger and BTB domain containing 20)

Gene list: Lytic lesion
